microRNA set: dinucleotide phosphatase activity (GO:0004551)
Species: Mus musculus
Database: miEAA, GO Annotations indirect mature

microRNAs (6):
- mmu-miR-155-5p
- mmu-miR-19b-3p
- mmu-miR-223-3p
- mmu-miR-301b-3p
- mmu-miR-340-5p
- mmu-miR-5101
